# ZFP69 (ZFP69 zinc finger protein)

Organism: Homo sapiens
Source: ChEA3 tissue library, adipose
Content: genes co-expressed with the factor in samples of this tissue

Co-expressed genes (300):
NAE1, ZNF502, ZNF222, SAAL1, ZNF30, FSAF1, CCDC47, PARN, ZHX1-C8orf76, ZNF223, ZBTB49, LIN9, MAT2B, CANX, ZNF461, NAA50, IMPACT, SDCBP, TRAIP, AIMP1, ZNF823, MTM1, ZMAT2, VRK1, ZNF530,
SLC35D2, MIER1, TMEM59, GTF3C6, INTS14, THUMPD2, APOBEC3H, PSME1, USP39, ZNF18, KDM1B, HSF2BP, DHX40P1, RP11-1365D11.1, FUBP3, UBLCP1, LRRC23, EPX, RBM11, LYLDT1, NT5C3AP1, TRPC3, AC002985.3, ALKBH8, PIWIL4,
CATSPER3, RHOA, GMDS, ARPC4-TTLL3, YWHABP2, KRT17P5, MPO, RP11-169K16.8, RP3-369A17.6, QNG1, CTD-2026G22.1, RNF183, RP5-874C20.8, FIP1L1, WFDC9, C6orf118, IFT74, MAEL, SPEM1, VASP, TCN1, NSMCE2, PYDC1, PSMC3IP, ZNF569,
TOR1AIP1, MTCL3, ZIM2, ZFP1, BCCIP, MROH2B, PMF1-BGLAP, MAGOH, ZFP37, RPS16, CCDC15, PRIMPOL, ZNF227, RPL28, CCDC112, S100A6, NSMCE1, GOLGA5, RASAL1, TRIT1, PRRG2, GYPA, TCFL5, ZNF670, ZNF143,
CHURC1-FNTB, ELL3, RBM34, ZNF833P, INTS8, MPHOSPH6, RAP1A, TSKS, SLC25A12, DNAAF11, PHOSPHO2, HELQ, SH2D2A, TSLIG2, S100A2, HAUS8, SHLD1, MBD4, CPSF4L, RIBC1, KRABD1, AQP7P3, INMT-MINDY4, ADAMDEC1, MTMR14,
LOC102724594, TBATA, CCDC62, VWA2, LIPT2, FCN3, NSL1, C8G, SNRPD2, ZNF622, CUTC, PRPF4, TMIGD3, AC008074.1, DCAF6, CFAP20DC, NAP1L1, NLRP6, SLC10A7, GABRD, SLC4A1AP, CFAP61, ALKBH3, YBX3, GAL3ST1,
OVGP1, AC074141.1, CCDC25, CDKN3, UTP15, SAE1, ZNF846, RHOC, RBAK-RBAKDN, ZNF420, PLRG1, NHEJ1, UCHL5, CXCL13, ZNF852, GFRA3, CCNB1IP1, SSRP1, HYLS1, ABCB7, RALB, OIP5, RMP64, EIF1, ART5,
AC002310.11, SLC25A32, WASHC3, ETV7, DDX47, ZSCAN20, ZMYM1, TRAPPC13, PMS1, TRMT61B, MBIP, RPGR, CEACAM5, PES1, TATDN3, POT1, SH2D4B, SCFD1, LRIF1, AC068533.7, PPIB, AIRE, ABLIM2, ZNF45, SLC8A3,
NUDT12, VBP1, RAD17, UMAD1, DHX40, ANGPTL5, IFT46, TMEM87A, FAM114A2, PTPN5, IGLV8-61, ING3, CCNE2, BBS7, PBDC1, CEP44, GDAP1, TNNT3, PRRG1, ANP32E, TDRD1, MSANTD3-TMEFF1, TRMT1L, REEP3, THRAP3,
ZNF34, ALDH3A1, ASB9, PLEKHA4, ZNF146, COP1, MTCP1, NUCKS1, SMIM5, SELENOS, APOC3, PKIG, METTL4, LRRC34, NKAPD1, KLHL12, DYRK4, GORASP2, CATSPER2P1, LY75-CD302, ZCWPW1, ANP32B, FDXACB1, VPS26A, NAA16,
KIF17, CAP1, AP3B1, SLC25A17, UBE2F, ZSWIM5, IWS1, SLF1, TLE6, PAK1IP1, DRP2, AIRIM, WDR47, CCNJ, TRAFD1, HTATIP2, LZTFL1, RSPO2, LARS1, TMEM39B, TPRKB, CFAP65, CTNNBL1, CETN3, GPRASP3,
ATG4A, GTPBP10, PRUNE1, CD1D, MRPS22, LRRC56, ZNF221, RWDD3, B3GALNT1, INTS9, CD244, RBAK, ATP6AP2, DNAJA2, CDC7, CRYZ, BECN1, NUP133, PSTPIP2, LAMTOR2, CTD-2583A14.10, RCBTB1, CREB3L4, RALBP1, CCNP
